Organism: Homo sapiens
Source: ChEA3 tissue library, innate immunity
Content: genes co-expressed with the factor in samples of this tissue

Co-expressed genes (299):
IGKV3D-20, FCRL3, CLEC17A, LCN8, IGKV2-29, RPL9P25, WNT16, RP11-270C12.3, IGHV2-70, H2BC19P, USP28, AC009413.2, TRBJ2-2P, TUBA4B, RP11-2J18.1, AP003068.18, HOATZ, TRBJ2-6, TRIM69, PCDHGB1, IGHJ3P, AC004980.8, NT5C1B, PMS2P11, RP4-758J24.4,
RP11-98L12.2, RP11-321E2.2, RP11-347H15.3, PRY2, PRY, GS1-388B5.6, BUB1P1, MYCLP2, RP11-655M14.14, PTP4A1P3, AC091813.2, TRBVA, RP11-627D16.2, OR7E21P, GNAT3, DYNLL1P4, ADAM18, CES1P2, RP11-1036F1.1, RFPL4AP6, ASIC5, AL008723.1, PHB1P15, AC000041.10, DUX4L26,
ATP5MC1P3, PSMB9, TUBB8P1, PIDD1, RP11-730B22.1, RP11-241F15.3, RP11-577H5.1, RIMKLBP1, BANF1P3, RFPL2, FANCD2P2, WDCP, DUX4L17, SPDYE18, RPL7P21, ARL17A, IDSP1, IGHV3-21, RP11-432M8.2, LRRC18, ZNF831, PSME1, SLC22A14, IGKV2D-29, RP11-277P12.6,
OR4F13P, RP11-432M8.5, ADPRM, PLEKHG7, RP11-254B13.4, RPL13AP7, TBPL1, RP11-52I18.1, IGHG3, RPL21P120, PHB1P6, IGKV3-20, TRNT1, ADAM5, RPL23AP65, FAM182B, GNB5, AC002310.11, CPHL1P, RIPOR2, TRMT61B, LRRC37A9P, LINC00431, PEBP1P3, FAM209B,
ZNF81, PIGY, RP11-75L1.2, IGHVII-28-2, SLC22A2, TMPRSS3, G2E3, CNTNAP5, P2RY10, CSNK1A1P1, PABIR3, AC006335.11, RP11-181C21.4, BHMT, ZNF619, AGMO, ELAC1, RPL7L1P10, ASS1P1, RP11-805L22.2, RP11-507M3.1, PALM2AKAP2, CASP8, P2RX5-TAX1BP3, ZKSCAN7,
BPIFB1, CTF1, TPI1P2, MS4A1, AC074019.2, RP13-198D9.4, LINC01347, RP11-989E6.11, CNTRL, SLC10A1, DGKG, RP11-428G5.7, RP11-809N15.3, BCRP2, UMODL1, RP11-17M15.2, ZNF76, CTB-159G17.4, RP3-337H4.6, THADA, TTPA, CD79A, P2RX6, NKIRAS1, APOBEC3F,
CTD-2545M3.6, BTN3A3, FAM185A, IRF9, CD37, PLG, RP11-231P20.6, CCN6, AC010287.1, TNFSF11, AOPEP, AGMAT, UBE2L6, AIM2, C1orf87, RHOH, SAXO2, SSX7, RP1-241P17.4, ADAM28, LRRC77P, CTD-2623N2.3, SPATA2P1, CFTR, RP11-274B21.1,
RFPL3S, FAM209A, AP1M2, DNM1P51, GPR83, PIGC, CFAP206, GGNBP1, RP11-2I17.1, AQP11, AC092933.4, POLR3K, IL12RB1, FNBP1P1, HHIP, TRBC2, CARF, STX17, SLC9B1, IGHG4, ANXA2R, IGHJ5, ARHGEF3, CDC5L, RP11-274B21.13,
RERG, BSND, MTND5P2, ELP4, CFAP52, SLIRP-OT1, SLC19A4P, RINL, PCDHGA1, RP11-217O12.1, PPIEL, RP11-762H8.2, ZNF876P, SAMD7, RP11-294O2.1, TLR10, TTN, ATP5F1AP10, PIGHP1, MTG1, RBM23, LEO1, RP11-58E21.1, LIPC, CH17-264B6.4,
TRAFD1, ZCCHC9, ACOXL, GLE1, ACTR3C, CDH3, ZNF717, RP5-1099D15.1, ENSAP2, EPHX2, MRPL44, TIPIN, RP11-1277A3.2, SYCP1, ZNF843, RP11-446E24.4, LCAT, PSMB8, RFX5, DUX4, MTND4LP30, PYCR3, RPL7P41, CHP2, BMS1P4,
ITPR3, ZNF491, EZR, RP11-216M21.1, IGHGP, RP11-188C12.2, ZNF90P3, A2ML1, PRR27, LRWD1, TRBJ2-7, NBR2, BCAS4, BCL10, XKR5, POP5, ACAD11, GDPD4, SP110, DPF2, CA6, STAP1, CAMKMT, SMG1P4, TRIM17,
ORAI2, EPPK1, CTD-2568A17.1, ZNG1B, AC006987.4, PSME2, ANGPT2, IGKC, CDH9, C1orf174, MAT2B, CD72, EMSY, CH17-472G23.2, FBXO16, ALG6, EVPL, RP4-612C19.2, ZNF691, RP1-130L23.1, RP11-460E7.8, FLT3LG, CLEC4M, CD19

Transcription factor: SP140 (SP140 nuclear body protein)
